RPLP0 (Homo sapiens): relations recorded in curated interaction databases (part 2 of 2)

RPLP0 interacts with RPL34 (BioGRID) [PMID 26344197, 33961781]; RPL35 (BioGRID) [PMID 26344197, 33961781]; RPL35A (BioGRID) [PMID 26344197]; RPL36 (BioGRID) [PMID 22863883, 24981860, 26344197, 33961781]; RPL36AL (BioGRID) [PMID 33961781]; RPL37 (BioGRID) [PMID 35831314]; RPL37A (IntAct/BioGRID) [PMID 26344197, 28514442, 33961781]; RPL38 (BioGRID) [PMID 26344197, 35831314]; RPL4 (BioGRID) [PMID 22939629, 26344197, 33961781, 35271311, 35831314]; RPL5 (BioGRID/HPRD) [PMID 16263121, 22939629, 26344197, 33961781, 35271311, 35831314]; RPL6 (BioGRID) [PMID 22939629, 26344197, 33961781, 35831314]; RPL7 (IntAct/BioGRID/HPRD) [PMID 15047060, 16263121, 22939629, 26344197, 33961781]; RPL7A (IntAct/BioGRID) [PMID 15047060, 22863883, 22939629, 26344197, 33961781, 35831314]; RPL7L1 (BioGRID) [PMID 33961781]; RPL8 (IntAct/BioGRID) [PMID 22939629, 26186194, 26344197, 28514442, 33961781]; RPL9 (BioGRID) [PMID 22939629, 26344197, 33961781]; RPL9P7 (BioGRID) [PMID 22939629, 26344197, 33961781]; RPL9P8 (BioGRID) [PMID 22939629, 26344197, 33961781]; RPLP0P6 (BioGRID) [PMID 22939629]; RPLP1 (IntAct/BioGRID) [PMID 15047060, 22135285, 22863883, 22939629, 26344197, 33961781 and 1 more]; RPLP2 (IntAct/BioGRID) [PMID 11277934, 22135285, 22939629, 26344197, 33961781, 35831314]; RPN1 (IntAct) [PMID 28877994]; RPN2 (BioGRID) [PMID 26344197]; RPRD1B (IntAct) [PMID 28877994]; RPS10 (IntAct/BioGRID) [PMID 15047060, 22939629, 26344197].
RPLP0 interacts with RPS11 (BioGRID) [PMID 22939629, 26344197]; RPS12 (IntAct/BioGRID) [PMID 15047060, 26344197]; RPS13 (IntAct/BioGRID) [PMID 15047060, 22939629, 26344197, 33961781]; RPS14 (BioGRID) [PMID 22939629, 26344197, 33961781]; RPS15 (BioGRID) [PMID 26344197, 33961781]; RPS15A (BioGRID) [PMID 22939629, 26344197]; RPS16 (BioGRID) [PMID 22939629, 26344197, 35271311]; RPS17 (BioGRID) [PMID 26344197]; RPS18 (IntAct/BioGRID) [PMID 15047060, 26184334, 26344197]; RPS19 (IntAct/BioGRID) [PMID 15047060, 26344197]; RPS2 (BioGRID) [PMID 22939629, 26344197, 33961781]; RPS20 (BioGRID) [PMID 22939629, 26344197]; RPS21 (BioGRID) [PMID 22939629]; RPS23 (BioGRID) [PMID 22939629, 26344197, 33961781]; RPS24 (IntAct/BioGRID) [PMID 15047060, 22939629, 33961781]; RPS25 (BioGRID) [PMID 22939629, 26344197]; RPS26 (BioGRID) [PMID 22939629, 26344197, 33961781]; RPS27 (BioGRID) [PMID 26344197]; RPS27A (BioGRID) [PMID 22939629]; RPS3 (BioGRID) [PMID 22939629, 26344197, 35831314]; RPS3A (IntAct/BioGRID/HPRD) [PMID 15047060, 16263121, 22939629, 26344197, 33961781, 35831314]; RPS4X (IntAct/BioGRID/HPRD) [PMID 15047060, 16263121, 22939629, 26344197]; RPS4Y2 (BioGRID) [PMID 33961781]; RPS5 (BioGRID) [PMID 22939629, 26344197]; RPS6 (IntAct/BioGRID/HPRD) [PMID 16263121, 22939629, 26344197, 27022092, 29568061, 33961781].
RPLP0 interacts with RPS6KB2 (BioGRID) [PMID 30320934]; RPS7 (IntAct/BioGRID) [PMID 15047060, 26344197]; RPS8 (IntAct/BioGRID) [PMID 15047060, 22939629, 26344197, 33961781]; RPS9 (IntAct/BioGRID) [PMID 15047060, 26344197, 33961781, 35831314]; RPSA (IntAct/BioGRID/HPRD) [PMID 15047060, 16263121, 22939629, 26344197, 28877994]; RRBP1 (IntAct) [PMID 28877994]; RRP15 (BioGRID) [PMID 33961781]; RRP1B (IntAct/BioGRID) [PMID 19710015, 20926688, 33961781]; RRP7A (BioGRID) [PMID 26344197]; RRP8 (IntAct/BioGRID) [PMID 28514442, 33961781]; RRS1 (IntAct/BioGRID) [PMID 28514442, 33961781]; RSBN1 (BioGRID) [PMID 33961781]; RSBN1L (BioGRID) [PMID 33961781]; RSL1D1 (BioGRID) [PMID 33961781]; RSL24D1 (BioGRID) [PMID 33961781]; RSPRY1 (IntAct) [PMID 28877994]; RUFY1 (BioGRID) [PMID 36282215]; SAFB (IntAct) [PMID 28877994]; SAMD12 (BioGRID) [PMID 31406141]; SBDS (BioGRID) [PMID 19602484]; SCAF1 (BioGRID) [PMID 33961781]; SCAF4 (BioGRID) [PMID 33961781]; SDAD1 (BioGRID) [PMID 33961781]; SDC4 (IntAct) [PMID 28877994]; SEC13 (IntAct) [PMID 28877994].
RPLP0 interacts with SEC23A (IntAct) [PMID 28877994]; SEC23B (IntAct) [PMID 28877994]; SEC24C (IntAct) [PMID 28877994]; SEC61B (BioGRID) [PMID 35271311]; SEH1L (IntAct) [PMID 28877994]; SEMA7A (IntAct) [PMID 28877994]; SENP3 (IntAct/BioGRID) [PMID 18259216]; SEPHS1 (IntAct) [PMID 28877994]; SEPTIN2 (IntAct) [PMID 28877994]; SEPTIN7 (IntAct) [PMID 28877994]; SERF2 (HPRD) [PMID 16263121]; SERPINH1 (IntAct) [PMID 28877994]; SET (IntAct) [PMID 28877994]; SETD1A (IntAct) [PMID 28877994]; SF1 (IntAct) [PMID 28877994]; SF3B1 (BioGRID) [PMID 33961781]; SFPQ (IntAct) [PMID 26184334, 28877994]; SGF29 (IntAct) [PMID 28877994]; SGTA (IntAct) [PMID 28877994]; SH3GL1 (IntAct) [PMID 28877994]; SH3KBP1 (IntAct) [PMID 28877994]; SHKBP1 (IntAct) [PMID 28877994]; SIPA1L3 (IntAct) [PMID 28877994]; SIRT6 (BioGRID) [PMID 34244565]; SIRT7 (BioGRID) [PMID 22586326].
RPLP0 interacts with SKI (BioGRID) [PMID 25670202]; SLBP (IntAct) [PMID 28877994]; SMAD3 (BIND/IntAct/BioGRID/HPRD) [PMID 15231748]; SMN1 (IntAct) [PMID 28877994]; SMN2 (IntAct) [PMID 28877994]; SMTN (IntAct) [PMID 28877994]; SNAI1 (BioGRID) [PMID 29331416]; SNRNP70 (IntAct/BioGRID) [PMID 28877994, 29802200]; SNRPD3 (IntAct) [PMID 26184334]; SNU13 (BioGRID) [PMID 22939629]; SNW1 (IntAct) [PMID 20467437, 28877994]; SNX9 (IntAct) [PMID 28877994]; SORBS1 (IntAct) [PMID 28877994]; SORBS2 (IntAct) [PMID 28877994]; SPATS2L (BioGRID) [PMID 33961781]; SPINT1 (IntAct) [PMID 28877994]; SPTAN1 (IntAct/HPRD) [PMID 16263121, 28877994]; SPTBN1 (IntAct) [PMID 28877994]; SPTY2D1 (BioGRID) [PMID 33961781]; SQSTM1 (IntAct) [PMID 28877994]; SRC (IntAct) [PMID 28877994]; SRP14 (BioGRID) [PMID 33961781, 35271311]; SRP19 (BioGRID) [PMID 35271311]; SRP68 (BioGRID) [PMID 33961781, 35271311]; SRP72 (BioGRID) [PMID 33961781, 35271311].
RPLP0 interacts with SRP9 (BioGRID) [PMID 35271311]; SRPK1 (BioGRID) [PMID 33961781]; SRPK2 (BioGRID) [PMID 33961781]; SRRM1 (BioGRID) [PMID 33961781]; SRRM2 (IntAct) [PMID 28877994]; SRRT (IntAct) [PMID 28877994]; SRSF1 (BioGRID) [PMID 33961781]; SRSF5 (BioGRID) [PMID 33961781]; SRSF6 (BioGRID) [PMID 33961781]; SSB (BioGRID) [PMID 35271311]; SSR1 (IntAct) [PMID 28877994]; SSRP1 (IntAct) [PMID 15047060]; STAU1 (IntAct/BioGRID/HPRD) [PMID 15121898, 15303970, 23125841, 29395067, 33961781]; STAU2 (BioGRID) [PMID 33961781]; STOML2 (IntAct) [PMID 28877994]; STON2 (IntAct) [PMID 28877994]; SUGP2 (BioGRID) [PMID 33961781]; SURF6 (BioGRID) [PMID 33961781]; SYNCRIP (BioGRID) [PMID 35831314]; TAF1A (BioGRID) [PMID 33961781]; TAF1B (BioGRID) [PMID 33961781]; TAF1C (BioGRID) [PMID 33961781]; TAF1D (BioGRID) [PMID 33961781]; TARDBP (BioGRID) [PMID 20020773]; TBL2 (BioGRID) [PMID 33961781].
RPLP0 interacts with TCP1 (HPRD) [PMID 16263121]; TDRD15 (BioGRID) [PMID 26344197]; TENT4B (BioGRID) [PMID 33961781]; TEX10 (BioGRID) [PMID 33961781]; TFCP2 (BioGRID) [PMID 31501420]; TNPO1 (IntAct) [PMID 15047060]; TP53 (BioGRID) [PMID 23443559, 25144556, 31152661]; TP63 (IntAct/BioGRID) [PMID 20085233]; TPM3 (HPRD) [PMID 16263121]; TPT1 (IntAct/BioGRID) [PMID 27607350, 35271311]; TRIM25 (IntAct/BioGRID) [PMID 22810585, 29117863]; TRIM31 (BioGRID) [PMID 34650049]; TRIM37 (BioGRID) [PMID 33194618]; TRIM56 (BioGRID) [PMID 33961781]; TRIM67 (BioGRID) [PMID 36215168]; TSPYL2 (BioGRID) [PMID 33961781]; TTF1 (BioGRID) [PMID 33961781]; TUBA1A (IntAct) [PMID 15047060]; TUBA8 (IntAct/BioGRID) [PMID 26186194, 28514442]; TUBB (IntAct) [PMID 15047060]; TUBG1 (BioGRID) [PMID 23443559]; U2SURP (BioGRID) [PMID 33961781]; UBA1 (HPRD) [PMID 16263121]; UBB (IntAct) [PMID 15047060]; UBC (BioGRID) [PMID 16196087].
RPLP0 interacts with UBE2O (BioGRID) [PMID 36273042]; UBL4A (BioGRID) [PMID 23246001]; UBQLN2 (BioGRID) [PMID 30442662]; UFL1 (BioGRID) [PMID 32807901]; URB1 (BioGRID) [PMID 33961781]; URB2 (BioGRID) [PMID 33961781]; USP7 (BioGRID) [PMID 36243803]; UTP23 (BioGRID) [PMID 33961781]; UTP3 (BioGRID) [PMID 33961781]; VAPA (BioGRID) [PMID 26344197]; VASN (BioGRID) [PMID 22939629]; VCAM1 (IntAct/BioGRID) [PMID 19738201, 22623428]; VCP (BioGRID) [PMID 35562734]; VDAC1 (IntAct) [PMID 15047060]; VDAC2 (IntAct) [PMID 15047060]; VDAC3 (IntAct/BioGRID) [PMID 15047060, 26344197]; VHL (BioGRID) [PMID 21942715]; VIM (IntAct) [PMID 15047060]; VIRMA (BioGRID) [PMID 29507755]; VRK1 (BioGRID) [PMID 28927264]; WASHC2A (BioGRID) [PMID 35831314]; WDR5 (BioGRID) [PMID 33022573]; WDR74 (BioGRID) [PMID 33961781]; WWP2 (BioGRID) [PMID 31048545]; XPC (IntAct) [PMID 34591642].
RPLP0 interacts with XPO1 (HPRD) [PMID 16263121]; XRN1 (BioGRID) [PMID 33961781]; YAF2 (BioGRID) [PMID 27684187]; YAP1 (BioGRID) [PMID 27684187, 31501420]; YBX1 (IntAct/BioGRID) [PMID 15047060, 26184334, 33961781, 35831314]; YBX3 (BioGRID) [PMID 33961781]; YTHDC2 (BioGRID) [PMID 33961781]; YWHAE (BioGRID) [PMID 20462248]; YWHAQ (BioGRID) [PMID 15161933]; YWHAZ (IntAct) [PMID 15161933]; ZBTB1 (BioGRID) [PMID 24657165]; ZBTB11 (BioGRID) [PMID 33961781]; ZBTB41 (BioGRID) [PMID 33961781]; ZBTB47 (BioGRID) [PMID 33961781]; ZBTB48 (BioGRID) [PMID 33961781]; ZC3H10 (BioGRID) [PMID 33961781]; ZC3H18 (IntAct/BioGRID) [PMID 29298432, 33961781]; ZC3HAV1 (IntAct/BioGRID) [PMID 28514442, 33961781]; ZCCHC3 (BioGRID) [PMID 33961781]; ZCCHC7 (BioGRID) [PMID 33961781]; ZEB1 (BioGRID) [PMID 34462429]; ZFP62 (BioGRID) [PMID 33961781]; ZKSCAN8 (BioGRID) [PMID 33961781]; ZNF22 (BioGRID) [PMID 33961781]; ZNF317 (BioGRID) [PMID 33961781].
RPLP0 interacts with ZNF320 (BioGRID) [PMID 33961781]; ZNF346 (BioGRID) [PMID 33961781]; ZNF354A (BioGRID) [PMID 33961781]; ZNF397 (BioGRID) [PMID 33961781]; ZNF48 (BioGRID) [PMID 33961781]; ZNF512 (BioGRID) [PMID 33961781]; ZNF574 (BioGRID) [PMID 33961781]; ZNF629 (BioGRID) [PMID 33961781]; ZNF668 (BioGRID) [PMID 33961781]; ZNF746 (BioGRID) [PMID 25315684]; ZNF768 (BioGRID) [PMID 33961781]; ZNF770 (BioGRID) [PMID 33961781]; ZNF777 (BioGRID) [PMID 33961781]; ZRANB1 (BioGRID) [PMID 35944360].
RPLP0 is in a complex with ACTA2 (CORUM) [PMID 12777385]; ACTG2 (CORUM) [PMID 12777385]; BRIX1 (CORUM) [PMID 12777385]; DDX21 (CORUM) [PMID 12777385]; DHX9 (CORUM) [PMID 12777385]; EBNA1BP2 (CORUM) [PMID 12777385]; EEF1A1 (CORUM) [PMID 12777385]; EEF2 (CORUM) [PMID 12777385]; FAU (CORUM) [PMID 14681386]; FBL (CORUM) [PMID 12777385]; GNL3 (CORUM) [PMID 12777385]; H1-10 (CORUM) [PMID 12777385]; H1-3 (CORUM) [PMID 12777385]; H2BC14 (CORUM) [PMID 12777385]; HNRNPA1 (CORUM) [PMID 12777385]; HNRNPM (CORUM) [PMID 12777385]; HNRNPU (CORUM) [PMID 12777385]; IGF2BP1 (CORUM) [PMID 12777385]; ILF2 (CORUM) [PMID 12777385]; ILF3 (CORUM) [PMID 12777385]; LUC7L2 (CORUM) [PMID 12777385]; LYAR (CORUM) [PMID 12777385]; MYBBP1A (CORUM) [PMID 12777385]; NAP1L1 (CORUM) [PMID 12777385]; NCL (CORUM) [PMID 12777385].
RPLP0 is in a complex with NOLC1 (CORUM) [PMID 12777385]; NOP56 (CORUM) [PMID 12777385]; NOP58 (CORUM) [PMID 12777385]; NPM1 (CORUM) [PMID 12777385]; PWP1 (CORUM) [PMID 12777385]; RBM28 (CORUM) [PMID 12777385]; RNA28S5 (IntAct) [PMID 14681455, 25901680, 26684695, 30075139, 34081545, 36517592]; RNA5-8S5 (IntAct) [PMID 14681455, 25901680, 26684695, 30075139, 34081545, 36517592]; RNA5S17 (IntAct) [PMID 14681455, 25901680, 26684695, 30075139, 34081545, 36517592]; RPL10 (IntAct/CORUM) [PMID 12777385, 14681386, 14681455, 25901680, 26684695, 30075139 and 2 more]; RPL10A (IntAct/CORUM) [PMID 12777385, 14681386, 14681455, 25901680, 26684695, 30075139 and 2 more]; RPL10L (IntAct) [PMID 14681455, 25901680, 30075139]; RPL11 (IntAct/CORUM) [PMID 12777385, 14681386, 14681455, 25901680, 26684695, 30075139 and 2 more]; RPL12 (IntAct/CORUM) [PMID 12777385, 14681386, 14681455, 25901680, 26684695, 30075139 and 2 more]; RPL13 (IntAct/CORUM) [PMID 12777385, 14681386, 14681455, 25901680, 26684695, 30075139 and 2 more]; RPL13A (IntAct/CORUM) [PMID 12777385, 14681386, 14681455, 25901680, 26684695, 30075139 and 2 more]; RPL14 (IntAct/CORUM) [PMID 12777385, 14681386, 14681455, 25901680, 26684695, 30075139 and 2 more]; RPL15 (IntAct/CORUM) [PMID 12777385, 14681386, 14681455, 25901680, 26684695, 30075139 and 2 more]; RPL17 (IntAct/CORUM) [PMID 12777385, 14681386, 14681455, 25901680, 26684695, 30075139 and 2 more]; RPL18 (IntAct/CORUM) [PMID 12777385, 14681386, 14681455, 25901680, 26684695, 30075139 and 2 more]; RPL18A (IntAct/CORUM) [PMID 12777385, 14681386, 14681455, 25901680, 26684695, 30075139 and 2 more]; RPL19 (IntAct/CORUM) [PMID 12777385, 14681386, 14681455, 25901680, 26684695, 30075139 and 2 more]; RPL21 (IntAct/CORUM) [PMID 12777385, 14681386, 14681455, 25901680, 26684695, 30075139 and 2 more]; RPL22 (CORUM) [PMID 12777385, 14681386]; RPL23 (IntAct/CORUM) [PMID 12777385, 14681386, 14681455, 25901680, 26684695, 30075139 and 2 more].
RPLP0 is in a complex with RPL23A (IntAct/CORUM) [PMID 12777385, 14681386, 14681455, 25901680, 26684695, 30075139 and 2 more]; RPL24 (IntAct/CORUM) [PMID 12777385, 14681386, 14681455, 25901680, 26684695, 30075139 and 2 more]; RPL26 (CORUM) [PMID 12777385, 14681386]; RPL27 (IntAct/CORUM) [PMID 12777385, 14681386, 14681455, 25901680, 26684695, 30075139 and 2 more]; RPL27A (IntAct/CORUM) [PMID 12777385, 14681386, 14681455, 25901680, 26684695, 30075139 and 2 more]; RPL28 (IntAct/CORUM) [PMID 12777385, 14681386, 14681455, 25901680, 26684695, 30075139 and 2 more]; RPL29 (IntAct/CORUM) [PMID 12777385, 14681386, 14681455, 25901680, 26684695, 30075139 and 2 more]; RPL3 (IntAct/CORUM) [PMID 12777385, 14681386, 14681455, 25901680, 30075139]; RPL30 (IntAct/CORUM) [PMID 12777385, 14681386, 14681455, 25901680, 26684695, 30075139 and 2 more]; RPL31 (IntAct/CORUM) [PMID 12777385, 14681386, 14681455, 25901680, 26684695, 30075139 and 2 more]; RPL32 (IntAct/CORUM) [PMID 12777385, 14681386, 14681455, 25901680, 26684695, 30075139 and 2 more]; RPL34 (IntAct/CORUM) [PMID 14681386, 14681455, 25901680, 26684695, 30075139, 34081545 and 1 more]; RPL35 (IntAct/CORUM) [PMID 12777385, 14681386, 14681455, 25901680, 26684695, 30075139 and 2 more]; RPL35A (IntAct/CORUM) [PMID 12777385, 14681386, 14681455, 25901680, 26684695, 30075139 and 2 more]; RPL36 (IntAct/CORUM) [PMID 12777385, 14681386, 14681455, 25901680, 26684695, 30075139 and 2 more]; RPL36A (IntAct/CORUM) [PMID 12777385, 14681386, 14681455, 25901680, 26684695, 30075139 and 2 more]; RPL37 (IntAct/CORUM) [PMID 14681386, 14681455, 25901680, 26684695, 30075139, 34081545 and 1 more]; RPL37A (IntAct/CORUM) [PMID 12777385, 14681386, 14681455, 25901680, 26684695, 30075139 and 2 more]; RPL38 (IntAct/CORUM) [PMID 14681386, 14681455, 25901680, 26684695, 30075139, 34081545 and 1 more]; RPL39 (IntAct/CORUM) [PMID 12777385, 14681386, 14681455, 25901680, 26684695, 30075139 and 2 more]; RPL39L (IntAct) [PMID 14681455, 25901680, 30075139]; RPL3L (IntAct) [PMID 14681455, 25901680, 26684695, 30075139, 34081545, 36517592]; RPL4 (IntAct/CORUM) [PMID 12777385, 14681386, 14681455, 25901680, 26684695, 30075139 and 2 more]; RPL41 (IntAct/CORUM) [PMID 14681386, 14681455, 25901680, 26684695, 30075139, 34081545 and 1 more]; RPL5 (IntAct/CORUM) [PMID 12777385, 14681386, 14681455, 25901680, 26684695, 30075139 and 2 more].
RPLP0 is in a complex with RPL6 (IntAct/CORUM) [PMID 12777385, 14681386, 14681455, 25901680, 26684695, 30075139 and 2 more]; RPL7 (IntAct/CORUM) [PMID 12777385, 14681386, 14681455, 25901680, 26684695, 30075139 and 2 more]; RPL7A (IntAct/CORUM) [PMID 12777385, 14681386, 14681455, 25901680, 26684695, 30075139 and 2 more]; RPL8 (IntAct/CORUM) [PMID 12777385, 14681386, 14681455, 25901680, 26684695, 30075139 and 2 more]; RPL9 (IntAct/CORUM) [PMID 12777385, 14681386, 14681455, 25901680, 26684695, 30075139 and 2 more]; RPL9P7 (IntAct/CORUM) [PMID 12777385, 14681386, 14681455, 25901680, 26684695, 30075139 and 2 more]; RPL9P8 (IntAct/CORUM) [PMID 12777385, 14681386, 14681455, 25901680, 26684695, 30075139 and 2 more]; RPLP1 (IntAct/CORUM) [PMID 12777385, 14681386, 14681455, 25901680, 26684695, 30075139 and 2 more]; RPLP2 (IntAct/CORUM) [PMID 12777385, 14681386, 14681455, 25901680, 26684695, 30075139 and 2 more]; RPS10 (CORUM) [PMID 14681386]; RPS11 (CORUM) [PMID 12777385, 14681386]; RPS12 (CORUM) [PMID 12777385, 14681386]; RPS13 (CORUM) [PMID 12777385, 14681386]; RPS14 (CORUM) [PMID 12777385, 14681386]; RPS15 (CORUM) [PMID 12777385, 14681386]; RPS15A (CORUM) [PMID 12777385, 14681386]; RPS16 (CORUM) [PMID 12777385, 14681386]; RPS17 (CORUM) [PMID 12777385, 14681386]; RPS18 (CORUM) [PMID 12777385, 14681386]; RPS19 (CORUM) [PMID 14681386]; RPS2 (CORUM) [PMID 12777385, 14681386]; RPS20 (CORUM) [PMID 14681386]; RPS21 (CORUM) [PMID 14681386]; RPS23 (CORUM) [PMID 12777385, 14681386]; RPS24 (CORUM) [PMID 12777385, 14681386].
RPLP0 is in a complex with RPS25 (CORUM) [PMID 14681386]; RPS26 (CORUM) [PMID 14681386]; RPS27 (CORUM) [PMID 14681386]; RPS27A (CORUM) [PMID 14681386]; RPS28 (CORUM) [PMID 14681386]; RPS29 (CORUM) [PMID 12777385, 14681386]; RPS3 (CORUM) [PMID 14681386]; RPS3A (CORUM) [PMID 12777385, 14681386]; RPS4X (CORUM) [PMID 14681386]; RPS4Y1 (CORUM) [PMID 14681386]; RPS5 (CORUM) [PMID 14681386]; RPS6 (CORUM) [PMID 12777385, 14681386]; RPS7 (CORUM) [PMID 12777385, 14681386]; RPS8 (CORUM) [PMID 12777385, 14681386]; RPS9 (CORUM) [PMID 12777385, 14681386]; RPSA (CORUM) [PMID 14681386]; RSL1D1 (CORUM) [PMID 12777385]; SCYL2 (CORUM) [PMID 12777385]; SLC25A5 (CORUM) [PMID 12777385]; SNU13 (CORUM) [PMID 12777385]; SRP14 (CORUM) [PMID 12777385]; SRPK1 (CORUM) [PMID 12777385]; TCOF1 (CORUM) [PMID 12777385]; TOP1 (CORUM) [PMID 12777385]; TUBA1A (CORUM) [PMID 12777385].
RPLP0 is in a complex with TUBB1 (CORUM) [PMID 12777385]; TUFM (CORUM) [PMID 12777385]; U2AF1 (CORUM) [PMID 12777385]; U2AF2 (CORUM) [PMID 12777385]; UBA52 (IntAct/CORUM) [PMID 14681386, 14681455, 25901680, 26684695, 30075139, 34081545 and 1 more]; YBX1 (CORUM) [PMID 12777385].